# molybdopterin adenylyltransferase complex

Organism: Xenopus tropicalis
Source: Gene Ontology annotations
Aspect: cellular component
Evidence codes: IBA biological aspect of ancestor

A heterotetrameric protein complex which adenylates two molecules of the sulfur carrier subunit of the molybdopterin cofactor synthase using ATP as part of molybdopterin cofactor (Moco) biosynthesis. In E. coli the subunits are MoeB and MoaD; in human the subunits are MOCS3 and MOCS2A. Moco biosynthesis and its constituent molecules are evolutionarily conserved.

Genes annotated directly (1):
- mocs2 (molybdenum cofactor synthesis 2): part of, IBA

Identifier: GO:1990133
Synonyms: molybdopterin cofactor (Moco) biosynthesis adenylyltransferase complex; MPT adenylyltransferase complex
Parent terms: is a adenylyltransferase complex; part of cytosol
